# increased interleukin-17 secretion

Organism: Rattus norvegicus
Source: Rat Genome Database, Mammalian Phenotype annotations

increase in the production or release of a proinflammatory cytokine produced primarily by T-cells or their precursors

Genes whose perturbation gives this phenotype (1):
- Themis (thymocyte selection associated): PMID:22275874

Identifier: MP:0008681
Synonyms: increased IL-17 secretion; increased IL17 secretion
Parent terms: is a abnormal interleukin-17 secretion
